Organism: Homo sapiens
Source: DSigDB
Evidence: Therapeutic Target Database

Inhibitor (4):
- AVPR1B (arginine vasopressin receptor 1B)
- AVPR2 (arginine vasopressin receptor 2)
- OXTR (oxytocin receptor)
- AVPR1A (arginine vasopressin receptor 1A)

Compound: CHEMBL412742
